cerebrospinal fluid circulation
Danio rerio, ZFIN single-gene phenotypes, by affected structure or process

The neurological system process driven by motile cilia on ependymal cells of the brain by which cerebrospinal fluid circulates from the sites of secretion to the sites of absorption. In ventricular cavities, the flow is unidirectional and rostrocaudal, in subarachnoid spaces, the flow is multi-directional.

Identifier: GO:0090660
Synonyms: cerebrospinal fluid flow; CSF circulation; CSF flow
Parent terms: is a epithelial cilium movement involved in extracellular fluid movement; is a nervous system process
Aspect: biological process

Genes whose perturbation gives this phenotype (1):
- katnb1 (katanin regulatory subunit B1): (decreased process quality) katnb1<mh102/mh102> ZDB-PUB-220920-11
